GO term: regulation of stem cell proliferation
Species: Rattus norvegicus
Database: Gene Ontology annotations
Description: Any process that modulates the frequency, rate or extent of stem cell proliferation. A stem cell is a cell that retains the ability to divide and proliferate throughout life to provide progenitor cells that can differentiate into specialized cells.
Identifier: GO:0072091
Parent terms: is a regulation of cell population proliferation
Regulates: regulates stem cell proliferation
Child terms with annotated genes: regulation of hematopoietic stem cell proliferation (13); regulation of mesenchymal stem cell proliferation (15); negative regulation of stem cell proliferation (19); positive regulation of stem cell proliferation (37)
Aspect: biological process
Evidence codes: IBA biological aspect of ancestor; IEA electronic annotation; IMP mutant phenotype; ISO sequence orthology; ISS sequence or structural similarity

Genes annotated directly (3):
- Ago3 (argonaute RISC catalytic component 3): involved in, IEA; ISO
- Fgfr1 (Fibroblast growth factor receptor 1): involved in, IMP PMID:18690792
- Yap1 (Yes1 associated transcriptional regulator): acts upstream of or within, ISO | involved in, IBA; IEA

Genes annotated directly: acts upstream of or within, ISO (6):
- Mpl (MPL proto-oncogene, thrombopoietin receptor)
- Dgcr8 (DGCR8 microprocessor complex subunit)
- Nf2 (NF2, moesin-ezrin-radixin like (MERLIN) tumor suppressor)
- Sox18 (SRY-box transcription factor 18)
- Sox17 (SRY-box transcription factor 17)
- Ncoa3 (nuclear receptor coactivator 3)

Genes annotated directly: involved in, ISS; ISO (4):
Hmgb2l2 Hmgb2 Zfp36l1 Hmgb2l1

Further genes annotated to more specific terms (59):
Ace Atxn1l Bmp4 Ccne1 Cxcl1 Dppa2 Eif2ak2 Epcam Fbln1 Fermt1 Fermt2 Gja1 Hdac5 Hmga2 Hnrnpu Irgm Kat7 Kdf1 Kdm1a Kitlg Ltbp3 Mir16-2 Mir181a-1 Mir181a2 Mir205
Mir221 Mir222 Mir29b-3 Mir29b1 Mir29b2 Mir320a Mir378 Mir702 Mir93 N4bp2l2 Nanog Nfatc1 Nfya Ngf Nr2e1 Ovol1 Ovol2 Ovol3 Pim1 Prnp Ptprc Septin4 Setd1a Sirt6 Snai2
Sox11 Taf4b Tbx3 Tert Tgfb1 Tgfbr1 Thpol1 Tsc22d1 Vegfc
